Organism: Homo sapiens
Source: GenCC gene-disease validity submissions

Genes (1):
- NEMF (nuclear export mediator factor): strong (autosomal recessive, ClinGen) PMID:32934225 PMID:33048237; strong (autosomal recessive, Labcorp Genetics (formerly Invitae)) PMID:27431290 PMID:32934225; strong (autosomal dominant, PanelApp Australia) PMID:32934225; strong (autosomal recessive, PanelApp Australia) PMID:32934225

Disease: intellectual developmental disorder with speech delay and axonal peripheral neuropathy
Identifier: MONDO:0030849
